Organism: Homo sapiens
Source: Enrichr library lncHUB lncRNA Co-Expression
Set type: genes whose expression correlates most with the named gene across public RNA-seq samples
Resource: https://amp.pharm.mssm.edu/lnchub/

Genes (100):
ACADS, ACAT1, ACOT6, AGXT, ANKS4B, ASGR2, ASL, ATP6V0D2, ATP6V1G3, BDH1, BSND, C12orf43, C4BPB, C8G, CCL15, CHCHD10, CIAO2A, CLNK, CLYBL, COQ9, COX5A, COX6A1, COX7B, DCPS, DDT,
DDTL, DECR1, DECR2, DEFB1, DNASE1, DUSP15, ECI1, ESRRA, ETFA, ETFDH, F11, F12, FH, FOXI1, FUOM, GCGR, GLTPD2, GLYCTK, GOLT1A, GOT1, GPT, GSTK1, HAAO, HGD, HNF1A,
HPX, HSD11B2, HYAL1, ITIH4, KGD4, KLKB1, LDHD, MAIP1, MASP2, MCRIP2, MOGAT3, MPC1, MPST, MTARC2, MTHFS, NDUFA6, NNT, NR0B2, NR1I2, NUDT7, OAF, OGDHL, OPLAH, PANK1, PHYH,
PPARA, PPARGC1A, PRAP1, PVALB, PXMP2, RAB17, RIDA, RILP, SDHA, SDHD, SGK2, SLC67A1, ST20-MTHFS, SULT1A2, TFR2, TMEM143, TMEM82, TRIM15, TRIM50, TST, TTC38, UQCRC1, UQCRQ, ZNF511-PRAP1, ZNF684

Gene set: LINC00659
